# PIPOBROMAN

Organism: Homo sapiens
Source: Probes & Drugs

Targets (9):
- ALDH1A1 (aldehyde dehydrogenase 1 family member A1): biochemical pActivity 6.05
- CYP3A4 (cytochrome P450 family 3 subfamily A member 4): biochemical pActivity 7.2
- HPGD (15-hydroxyprostaglandin dehydrogenase): biochemical pActivity 4.4
- HSD17B10 (hydroxysteroid 17-beta dehydrogenase 10): biochemical pActivity 4.4
- KDM4E (lysine demethylase 4E): biochemical pActivity 4.9
- KMT2A (lysine methyltransferase 2A): biochemical pActivity 5.0
- LMNA (lamin A/C): biochemical pActivity 6.3
- MEN1 (menin 1): biochemical pActivity 5.0
- TDP1 (tyrosyl-DNA phosphodiesterase 1): biochemical pActivity 5.1
